Gene list: 54DNs 1 YapTaz
Species: Homo sapiens
Database: Enrichr library Enrichr Users Contributed Lists 2020
Set type: gene lists contributed by users
Resource: https://maayanlab.cloud/Enrichr

Genes (45):
- AADAC (arylacetamide deacetylase)
- ABCC3 (ATP binding cassette subfamily C member 3)
- ACOX1 (acyl-CoA oxidase 1)
- ACOX2 (acyl-CoA oxidase 2)
- AKR1D1 (aldo-keto reductase family 1 member D1)
- ALDH1A1 (aldehyde dehydrogenase 1 family member A1)
- ARSB (arylsulfatase B)
- ASPA (aspartoacylase)
- CHP1 (calcineurin like EF-hand protein 1)
- CMBL (carboxymethylenebutenolidase homolog)
- CRYBG2 (crystallin beta-gamma domain containing 2)
- DHX40 (DEAH-box helicase 40)
- ELOVL6 (ELOVL fatty acid elongase 6)
- ERBB4 (erb-b2 receptor tyrosine kinase 4)
- FADS6 (fatty acid desaturase 6)
- FAM47E (family with sequence similarity 47 member E)
- FAM47E-STBD1 (FAM47E-STBD1 readthrough)
- GSTA1 (glutathione S-transferase alpha 1)
- GSTA2 (glutathione S-transferase alpha 2)
- GSTA3 (glutathione S-transferase alpha 3)
- GSTA5 (glutathione S-transferase alpha 5)
- INMT (indolethylamine N-methyltransferase)
- LAD1 (ladinin 1)
- MCCC1 (methylcrotonyl-CoA carboxylase subunit 1)
- NAT8 (N-acetyltransferase 8 (putative))
- NAT8B (N-acetyltransferase 8B (putative, gene/pseudogene))
- PRODH (proline dehydrogenase 1)
- RAPGEF4 (Rap guanine nucleotide exchange factor 4)
- RDH16 (retinol dehydrogenase 16)
- SARDH (sarcosine dehydrogenase)
- SLC27A5 (solute carrier family 27 member 5)
- SLC47A1 (solute carrier family 47 member 1)
- SLC47A2 (solute carrier family 47 member 2)
- SORD (sorbitol dehydrogenase)
- SUGCT (succinyl-CoA:glutarate-CoA transferase)
- TEDC2 (tubulin epsilon and delta complex 2)
- TLR5 (toll like receptor 5)
- UBE2L6 (ubiquitin conjugating enzyme E2 L6)
- UGP2 (UDP-glucose pyrophosphorylase 2)
- UGT1A1 (UDP glucuronosyltransferase family 1 member A1)
- UGT1A3 (UDP glucuronosyltransferase family 1 member A3)
- UGT1A4 (UDP glucuronosyltransferase family 1 member A4)
- UGT1A5 (UDP glucuronosyltransferase family 1 member A5)
- VWA8 (von Willebrand factor A domain containing 8)
- WWC1 (WW and C2 domain containing 1)
